TIGD6 (tigger transposable element derived 6)
Homo sapiens, ChEA3 tissue library, colon

Content: genes co-expressed with the factor in samples of this tissue

Co-expressed genes (300):
PIH1D2, RNASEL, SPRYD7, FRMD1, MTRES1, WDSUB1, RIOK3, RNLS, TEFM, RABL3, DYNLT2B, SLC25A43, GDPD2, ACTR3C, DHRSX, NAAA, WASL, WDR20, PDHB, ATP6V1G2-DDX39B, CLEC16A, ATG4A, RBM45, ETFDH, ZDHHC13,
TMEM238L, TMEM53, METTL18, SDCBP2, FANK1, AP3S2, TMPRSS4, SHPK, ZFP3, RWDD3, DNAL4, ATG5, RAB19, TUBAL3, HMGCLL1, SMUG1, SAMD13, DTX2P1, CHMP2B, METTL25, RP11-554D14.2, CD58, PDK2, IP6K2, ZNF69,
MPC1, STPG1, ENTPD5, NUDT12, APOBEC3B, SLC35F2, R3HCC1L, HRCT1, CARMIL1, GORAB, CYP2R1, PKIB, TMT1B, ARV1, XXBAC-BPG181M17.5, NXPE2, NUP42, SPTSSA, FDX1, WDR48, PIGG, TMEM171, TMEM185A, RP6-186E3.1, TVP23C-CDRT4,
ING2, MAIP1, TIGD4, CNGA1, PLA2G10, MRPS6, UGDH, FAM177A1, OAF, SUCLA2, LACTB, COX7B, OCEL1, SMPDL3A, BCL2L2-PABPN1, TSTD2, MED29, PRR34, AP1M2, SLC17A4, FAM120AOS, ALKBH3, POLD4, HSBP1L1, TLDC2,
CASP9, F2RL1, SHLD3, PLA2G12A, AC018880.1, SLC26A6, MPZL3, PTGDR, PIGM, LMBRD1, DNAI4, SPO11, PPIC, CPT2, TMEM11, SLC67A1-AS, RPP25, TSG101, TMBIM1, RAB40B, MITD1, RP4-801G22.2, AC024560.3, DLD, TDRD7,
SWT1, TSPAN7, NPY1R, C1QTNF12, ATP6V1G1, ATP5MG, MED30, HACD2, MRPL48, ASTE1, TPT1P1, GGT6, CLYBL, NCK1, ACAA2, AC144838.3, SCFD1, STAMBPL1, CTC-523E23.10, FSCB, ABCC6P1, CCT4P2, MIOXP1, OR56A4, ZNF214,
C11orf65, RP11-145A3.4, TNFSF10, C9orf85, ABHD13, ZNF552, OR4A21P, SLC25A5, DUX4, PBLD, VPS37B, SLC25A20, HNRNPA1P1, ZNF613, ANKRD35, TREX1, SNRPGP10, TMEM234, RP11-231I13.2, CSNK1A1P3, PMS2P7, MAN1A2P1, PDSS2, CYP2T3P, SFTPA1,
MRPS18C, TSLIG2, TAS2R5, OTOP2, TIMM10B, BOLA3P2, AC136352.2, PIERCE2, XYLB, RP11-262D11.2, LONRF2P2, RP11-347H15.5, SGK3, OR4P1P, OR4K15, AC068538.2, CTD-2557P19.4, BTD, TCP11L1, KRTAP13-2, FBXL17, AQP12B, NSRP1P1, AL358852.1, TCEAL9,
LRRC19, PCMT1, DEFB123, SWSAP1, OR4N5, AC012354.8, AC013467.1, DEFA9P, CIR1P1, RP11-960H2.1, RP11-599B13.6, SOX30, RP11-140I16.2, AC009541.1, RP11-583F24.5, DECR2, RP11-451O13.1, PRELID3BP5, RP11-552J9.9, FTLP19, FHP1, RP1-102G20.4, RP11-744H18.1, CES2, KLKP1,
RAD52, OR10B1P, SRIP3, ATP1B3P1, MOGAT2, ZNF799, C1QBPP1, BARX2, TCTA, DNAJC24, TESK2, CFDP1, CH17-60O17.4, RP11-104C4.6, RP11-101E19.8, RP11-294C11.8, RBKS, WBP1LP1, RP11-266L9.4, OR2T33, OPN4, NPM1P17, MICOS10P2, IL10RB, MIER3,
ACOX3, ZNF859P, NUP62CL, TRNT1, FOXD2, TUBAP1, RP11-780M14.1, MRPL44, MICOS10, TUBB8P10, ABHD4, CTD-2528L19.3, HSD17B1, ZNF223, HMGB1P48, SEC11B, NOAZFP, AGK, GABRG1, RP13-13A3.1, SUMF1, TTC9C, RWDD2B, OR6K1P, ZSCAN9,
ILDR1, ELF2, KHDC1P1, AC019185.2, IQCK, MAP10, PIK3R4, COX16, RP11-1110J8.1, RP11-90D4.4, AC092646.1, AC092638.1, DMRTA1, GGT3P, CISD1, DAP3P1, PSMC1P10, BOLA2, FA2H, DHRS7B, SPAG16, ZNF603P, TP53INP2, CTSA, COMMD8
